CACNA2D2 (Homo sapiens): relations recorded in MSigDB transcription factor motif sets

CACNA2D2 has its expression controlled by FOXO4; HIF1A; HSF1; HSF2; LEF1; MYOD1; NR3C1; PAX2; POU3F1; STAT1; STAT2; TCF3; TLX2.